cellular response to chemokine
Bos taurus, Gene Ontology annotations

Any process that results in a change in state or activity of a cell (in terms of movement, secretion, enzyme production, gene expression, etc.) as a result of a chemokine stimulus.

Identifier: GO:1990869
Parent terms: is a cellular response to cytokine stimulus; is a response to chemokine
Child terms with annotated genes: chemokine-mediated signaling pathway (63)
Aspect: biological process
Evidence codes: IBA biological aspect of ancestor; IEA electronic annotation; ISS sequence or structural similarity

Genes annotated directly (4):
- LRCH1 (leucine rich repeats and calponin homology domain containing 1): involved in, IBA; IEA
- RHOA (ras homolog family member A): involved in, ISS; IEA
- RIPOR2 (RHO family interacting cell polarization regulator 2): involved in, ISS
- ZC3H12A (zinc finger CCCH-type containing 12A): involved in, ISS; IEA

Genes annotated directly: involved in, IEA (7):
- SLC12A2 (solute carrier family 12 member 2)
- OXSR1 (oxidative stress responsive kinase 1)
- FOXC1 (forkhead box C1)
- A0AAA9TJD5
- DOCK8 (dedicator of cytokinesis 8)
- DUSP1 (dual specificity phosphatase 1)
- WNK1 (WNK lysine deficient protein kinase 1)

Further genes annotated to more specific terms (59):
A0A3Q1MPC7, ACKR1, ACKR2, ACKR4, ARRB2, CCL11, CCL2, CCL21, CCL26, CCL3, CCL4, CCL5, CCL8, CCR1, CCR10, CCR2, CCR3, CCR4, CCR5, CCR6, CCR7, CCR8, CCR9, CCRL2, CIB1,
CX3CR1, CXCL10, CXCL11, CXCL17, CXCL9, CXCR1, CXCR2, CXCR3, CXCR4, CXCR5, CXCR6, ENTREP1, GNAI1, GPR25, GPR75, JAK2, LOC100297044, LOC112443512, LOC504773, LOC508666, LOC529196, LOC616364, LYN, MAS1, MPL,
P80343, PTK2B, RBM15, SH2B3, TFF2, THPO, WBP1L, XCL2, XCR1
